Hyperkeratosis
Homo sapiens, Harmonizome dataset DisGeNET Gene-Phenotype Associations

Hyperkeratosis is thickening of the outer layer of the skin, the stratum corneum, which is composed of large, polyhedral, plate-like envelopes filled with keratin which are the dead cells that have migrated up from the stratum granulosum. (Human Phenotype Ontology, HP_0000962)

Link: https://www.disgenet.org/browser/0/1/0/C0870082
Set type: phenotype
Association: gene-phenotype associations curated from genetic association studies
Measurement: genetic association by data aggregation from genome-wide association and other genetic association studies

Genes (88):
ABCA12, ADAM10, AKT1, ALDH3A2, ALOX12B, ALOXE3, AP1S1, ATL3, ATP2A2, ATP2C1, BRAF, CARD14, CD28, CDH3, CLEC7A, COG6, COL17A1, COL7A1, CTLA4, CYP4F22, DDB2, DIP2B, DNAJC21, ECM1, ELMO2,
ELOVL4, ENPP1, ERCC2, ERCC3, ERCC4, ERCC5, ERMARD, EXPH5, FLT4, GBA1, GJB2, GJC2, GLA, GLS, GRHL2, HDAC6, HRAS, IKBKG, IL17F, IL17RA, IL17RC, IL1RN, INSR, KDF1, KITLG,
LIPN, LMNA, LORICRIN, MBTPS2, MPDU1, MVK, NAGA, NEU1, NIPAL4, NLRP1, NRAS, NSDHL, PDGFRB, PIGL, PMVK, POLA1, RHBDF2, RIGI, RIT1, SDR9C7, SERPINB8, SMARCAD1, SRD5A3, ST14, STS,
SULT2B1, TGM1, TMPRSS6, TNFRSF1B, TP63, TRAF3IP2, TRPV3, TYR, VEGFC, WRN, XPA, XPC, ZNF750
